negative regulation of macroautophagy
Xenopus tropicalis, Gene Ontology annotations

Any process that stops, prevents, or reduces the frequency, rate or extent of macroautophagy.

Identifier: GO:0016242
Synonyms: down regulation of macroautophagy; down-regulation of macroautophagy; downregulation of macroautophagy; negative regulation of starvation-induced autophagy
Parent terms: is a negative regulation of autophagy; is a regulation of macroautophagy
Regulates: negatively regulates macroautophagy
Child terms with annotated genes: negative regulation of autophagosome maturation (3); negative regulation of mitophagy (1); negative regulation of autophagosome assembly (3)
Aspect: biological process
Evidence codes: IBA biological aspect of ancestor

Genes annotated directly (1):
- mtor (mechanistic target of rapamycin kinase): involved in, IBA

Further genes annotated to more specific terms (5):
mtm1, phf23, rubcn, tmem39a, usp30
